Organism: Homo sapiens
Source: Harmonizome dataset CTD Gene-Chemical Interactions
Set type: chemical
Association: gene-chemical associations by manual literature curation
Measurement: association by literature curation

Genes (11):
BCL2, BAX, IL24, NR1I3, NCOR1, CASP3, NCOA1, BCL2L1, TSPO, BAD, NR1I2

Gene set: PK 11195
A monocarboxylic acid amide obtained by formal condensation of the carboxy group of 1-(2-chlorophenyl)isoquinoline-3-carboxylic acid with the amino group of sec-butylmethylamine (Chemical Entities of Biological Interest Ontology, CHEBI_73290)
Link: http://ctdbase.org/detail.go?type=chem&acc=C037850
